PRKCQ (protein kinase C theta)
Homo sapiens, KEA3, STRING library

Content: functional partners from STRING

Associated proteins (1297):
A1BG-AS1, A3GALT2, AAK1, ABHD3, ABL1, ACTA1, ACTA2, ACTB, ACTC1, ACTG1, ACTG2, ACTN1, ACTN2, ACTN3, ACY3, ADGRD1, ADRA2A, ADRA2B, ADRA2C, AFF3, AFG2A, AFG2B, AGTR1, AHNAK2, AIF1,
AIF1L, AJUBA, AKAP13, AKT1, ALK, ALOX12, ALX1, ANK1, ANK2, ANK3, ANKAR, ANKDD1A, ANKDD1B, ANKEF1, ANKLE1, ANKRD16, ANKRD23, ANKRD44, ANKRD53, ANKRD55, ANKRD60, ANKRD61, ANKRD65, ANO1, ANXA2,
AOX1, AP1G1, AP1G2, AP2A1, AP2A2, AP2M1, AP4E1, APAF1, APCDD1L, APOA1, AR, ARAF, ARF1, ARF3, ARF4, ARF5, ARF6, ARHGAP11A, ARHGAP11B, ARHGAP19, ARHGAP29, ARHGAP36, ARHGAP45, ARHGAP6, ARHGEF1,
ARHGEF11, ARHGEF12, ARHGEF15, ARHGEF16, ARHGEF18, ARHGEF19, ARHGEF2, ARHGEF26, ARHGEF28, ARHGEF3, ARHGEF35, ARHGEF37, ARHGEF38, ARHGEF4, ARHGEF5, ARHGEF9, ARL1, ARL10, ARL11, ARL13B, ARL14, ARL15, ARL16, ARL17A, ARL17B,
ARL3, ARL4A, ARL4C, ARL4D, ARL5A, ARL5B, ARL5C, ARL6, ARL8A, ARL8B, ARL9, ASB7, ASGR1, ATAD2B, ATM, ATR, B2M, B3GLCT, BACH2, BARD1, BATF, BCAR1, BCL10, BCL11B, BCL2L1,
BHLHE41, BIN2, BIRC3, BLK, BLTP1, BMP2K, BMPER, BOLA2, BOLA2B, BRAF, BRCA1, BRCA2, BTK, C1QBP, C1QTNF6, C2CD2L, CABIN1, CABP1, CABP2, CABP4, CABP5, CABP7, CACNA1C, CACNA1D, CACNA1E,
CACNA1F, CACNA1S, CACNA2D3, CALB1, CALB2, CALCA, CALM1, CALM2, CALM3, CALML3, CALML4, CALML5, CALML6, CALN1, CAMK1D, CAMK1G, CAPZB, CARD10, CARD11, CARD14, CARD9, CARMIL2, CASP3, CAVIN3, CBFB,
CBL, CBLB, CCL21, CCNB1, CCNB2, CCNB3, CCND1, CCNG1, CCNG2, CCNI, CCNI2, CCNO, CCNP, CCR5, CCR6, CCR7, CD2, CD226, CD244, CD247, CD274, CD28, CD34, CD3D, CD3E,
CD3G, CD4, CD40, CD40LG, CD44, CD5, CD58, CD6, CD69, CD70, CD72, CD79B, CD80, CD86, CD8A, CD8B, CDC37, CDC42, CDK6, CELF2, CENPW, CETN1, CETN2, CETN3, CFB,
CHCHD3, CHCHD6, CHDH, CHKA, CHKB, CHN1, CHN2, CHP1, CHP2, CHRNA3, CHRNB2, CHRNB4, CHUK, CIB1, CIB2, CIB3, CIB4, CIITA, CISH, CLCN1, CLDN4, CLEC10A, CLEC16A, CLUH, CLXN,
CNOT6, CNOT6L, CNOT7, COA7, COCH, COG6, CORO1A, CORT, CPLANE2, CRB1, CRB2, CREB1, CREB5, CREM, CRIM1, CRK, CSNK1A1, CSNK1G3, CSRP3, CTDNEP1, CTDSP1, CTDSP2, CTDSPL, CTDSPL2, CTLA4,
CTNNBIP1, CTPS1, CTPS2, CTRB2, CTSH, CUL1, CYB5D1, DAAM1, DAAM2, DAB2IP, DDOST, DDX1, DDX6, DEF6, DEFB115, DELE1, DES, DEXI, DGKZ, DHX58, DIABLO, DIDO1, DIRAS1, DIRAS2, DIRAS3,
DIS3, DIS3L, DIS3L2, DLG2, DLK1, DLL1, DMXL1, DMXL2, DNAJC27, DNER, DNMBP, DOCK2, DRC8, DTX1, DTX2, DTX4, DUSP1, DUSP10, DUSP12, DUSP13B, DUSP15, DUSP16, DUSP19, DUSP2, DUSP22,
DUSP26, DUSP29, DUSP3, DUSP4, DUSP5, DUSP8, DYNLRB2, EFCAB11, EFCAB13, EFCAB3, EFCAB6, EFCAB7, EFCAB9, EFHD2, EIF5A, EIF5A2, EIF5AL1, ENO1, ENO2, ENO3, ENO4, ENPP4, ENPP5, EPB41, EPM2A,
EPS15, EPS15L1, ERAS, ERC1, ERCC3, ERCC6, ERG, ESR1, ETNK1, ETNK2, EXOC3, EXOC3L1, EXOC3L2, EXOC3L4, EZR, FA2H, FAM135A, FAM161A, FASTKD4, FBH1, FBLIM1, FBXW7, FCER1G, FCGBP, FCRL3,
FER1L6, FGD1, FGD2, FGD3, FGD4, FGF3, FHDC1, FHL1, FHL2, FHL3, FHL5, FKBP1A, FLNA, FMN1, FMN2, FMNL1, FOS, FOXO1, FOXO3, FOXP3, FPGS, FRAS1, FYB1, FYN, GAD1,
GAD2, GAK, GALNT2, GANAB, GANC, GAPDH, GATA3, GBA1, GCNT1, GDI1, GDI2, GEM, GIP, GJA1, GLIS3, GLRA2, GLRA4, GLRX3, GMIP, GNA12, GNA13, GNA14, GNAO1, GNAQ, GNAZ,
GNB1, GNB2, GNB3, GNB4, GNB5, GNG10, GNG11, GNG12, GNG13, GNG2, GNG3, GNG4, GNG5, GNG7, GNG8, GNGT1, GNGT2, GNRHR, GP6, GP9, GPN2, GPR151, GRAP2, GRB2, GRID2IP,
GRM5, GSDMB, GSK3A, GSK3B, GUCA1A, GUCA1B, GUCA1C, GUK1, GZMA, GZMB, GZMK, GZMM, H3-7, HABP4, HACE1, HASPIN, HAVCR1, HCLS1, HDAC5, HELZ2, HIF1A, HLA-A, HLA-B, HLA-DPA1, HLA-DPB1,
HLA-DQA1, HLA-DQA2, HLA-DQB1, HLA-DQB2, HLA-DRA, HLA-DRB1, HLA-DRB5, HMCN2, HMGB1, HPCA, HPCAL1, HPCAL4, HRAS, HSF1, HSF2, HSF4, HSFX1, HSFX2, HSP90AA1, HSP90AB1, HSP90B1, HUNK, ICA1, ICAM1, ICAM3,
IDO1, IFIH1, IFNA17, IFNA2, IFNA21, IFNB1, IFNG, IFNL1, IGF1, IGF1R, IGF2, IGHV3-11, IGLL5, IKBKB, IKBKE, IKBKG, IKZF1, IKZF3, IKZF4, IL10, IL12RB1, IL15, IL15RA, IL16, IL17A,
IL17RA, IL18R1, IL18RAP, IL19, IL1A, IL1B, IL1R1, IL2, IL23R, IL2RA, IL2RB, IL2RG, IL31RA, IL4, IL40, IL6, IL6ST, ILKAP, INF2, INPP5D, INS, INS-IGF2, INSR, IP6K1, IP6K2,
IP6K3, IPMK, IRAK1, IRAK2, IRAK3, IRAK4, IRF4, IRF5, IRF8, IRGM, IRS1, IRS4, ITGB2, ITIH2, ITIH3, ITIH4, ITIH5, ITIH6, ITK, ITPKB, ITPKC, ITPR1, ITPR3, ITSN1, ITSN2,
JTB, JUN, JUND, KCNA5, KCNIP1, KCNIP2, KCNIP3, KCNIP4, KCP, KCTD16, KDM1A, KDSR, KIF5A, KIT, KRAS, KREMEN1, KREMEN2, KSR1, LAD1, LAT, LCK, LCP2, LDB3, LGALS1, LIMCH1,
LIMD1, LIMK1, LIMK2, LIMS1, LIMS2, LIMS3, LIMS4, LMCD1, LMO7, LONRF2, LPIN1, LPIN2, LPIN3, LPP, LPXN, LRBA, LRP2BP, LRRC7, LRRK2, LTF, LY6G6F, LYG1, LYN, LYZL6, LZTFL1,
MAF, MAGED1, MAGT1, MALT1, MAP2K1, MAP2K2, MAP2K4, MAP2K5, MAP2K7, MAP3K1, MAP3K14, MAP3K19, MAP3K2, MAP3K3, MAP3K7, MAP4K1, MAP4K2, MAP4K3, MAPK1, MAPK10, MAPK11, MAPK12, MAPK13, MAPK14, MAPK15,
MAPK3, MAPK4, MAPK6, MAPK7, MAPK8, MAPK9, MAPKAP1, MARK3, MEF2A, MEF2B, MEF2C, MEF2D, MELK, MESP1, METTL4, MIB1, MIB2, MICA, MLF1, MLST8, MMEL1, MON2, MRAS, MRGPRD, MRPS31,
MRPS7, MSN, MTMR10, MTOR, MTRNR2L12, MUC5AC, MUC5B, MUC6, MYC, MYD88, MYH10, MYL1, MYL10, MYL11, MYL12A, MYL12B, MYL2, MYL3, MYL4, MYL5, MYL6, MYL6B, MYL7, MYL9, MYO18A,
MYO18B, MYO9A, MYO9B, MYOF, MYOZ1, NAA25, NACC1, NBEA, NBEAL1, NBEAL2, NCALD, NCK1, NCS1, NDP, NEFM, NELL1, NELL2, NET1, NFATC1, NFATC2, NFATC3, NFE2L2, NFIA, NFIB, NFIC,
NFKB1, NFKB2, NFKBIA, NFKBIB, NFKBIE, NFKBIZ, NGEF, NIM1K, NKAP, NKAPL, NLK, NLRC4, NMBR, NOTCH1, NOTCH2, NOTCH2NLA, NOTCH3, NPR1, NRAS, NREP, NUCLEOLIN, NUP37, OAS1, OCM, OCM2,
OLAH, OLIG3, ORC3, OSBPL1A, OTOG, OTOGL, OTOP1, PABPC1, PABPC1L, PABPC1L2A, PABPC1L2B, PABPC3, PABPC4, PABPC4L, PABPC5, PADI4, PAG1, PAK1, PAK2, PAK3, PARP16, PASK, PAXIP1, PCSK2, PDE11A,
PDGFRA, PDK2, PDLIM1, PDLIM2, PDLIM3, PDLIM4, PDLIM5, PDLIM7, PDP1, PDP2, PDPK1, PFKFB1, PFKFB2, PFKFB3, PFKFB4, PFKP, PGAP2, PHKA1, PHKA2, PHKB, PHLPP1, PHLPP2, PI4KA, PI4KB, PIDD1,
PIGG, PIGT, PIK3C2A, PIK3C2B, PIK3C2G, PIK3C3, PIK3CA, PIK3CB, PIK3CD, PIK3CG, PIK3R1, PIK3R3, PIKFYVE, PIM1, PIM2, PIM3, PIP4K2A, PIP4K2B, PIP4K2C, PIP5K1A, PIP5K1B, PIP5K1C, PIP5KL1, PISD, PITPNA,
PITPNB, PITPNC1, PITPNM1, PITPNM2, PITPNM3, PITRM1, PKMYT1, PLA2G4A, PLA2G4E, PLCB1, PLCB2, PLCB3, PLCB4, PLCD1, PLCD3, PLCD4, PLCE1, PLCG1, PLCG2, PLCH1, PLCH2, PLCL1, PLCL2, PLCZ1, PLD1,
PLD2, PLEK, PLEKHG5, PLEKHG6, PLEKHG7, PLSCR1, PLSCR2, PLSCR3, PNCK, POLB, POTEE, POTEF, POTEI, POTEJ, POU2F1, PP2D1, PPEF1, PPEF2, PPID, PPM1A, PPM1B, PPM1D, PPM1E, PPM1F, PPM1G,
PPM1K, PPM1L, PPM1N, PPP1CA, PPP1CB, PPP1CC, PPP1R12B, PPP1R14B, PPP1R16B, PPP1R7, PPP2CA, PPP2CB, PPP2R1A, PPP2R1B, PPP2R2A, PPP2R2B, PPP2R2C, PPP2R2D, PPP3CA, PPP3CB, PPP3CC, PPP3R1, PPP3R2, PPP4C, PPP5C,
PPP5D1P, PPP6C, PPTC7, PRDM1, PREX1, PREX2, PRICKLE1, PRICKLE2, PRICKLE3, PRICKLE4, PRKAA1, PRKAA2, PRKAR1A, PRKAR1B, PRKAR2A, PRKAR2B, PRKCA, PRKCB, PRKCD, PRKCE, PRKCG, PRKCH, PRKCZ, PRKDC, PRR32,
PRR9, PRRT2, PSME3IP1, PSTPIP1, PTEN, PTGDR, PTGES2, PTK2B, PTPN2, PTPN22, PTPRC, PTPRF, PTPRG, PTPRK, PTPRN, PUS7L, PVALB, PXK, PXN, RAB11A, RAB11B, RAB12, RAB14, RAB25, RAB2A,
RAB2B, RAB39A, RAB39B, RAB42, RAB4A, RAB4B, RABL2A, RABL2B, RAC1, RAC2, RAC3, RACGAP1, RACK1, RAD54L2, RAF1, RALA, RALB, RAMP3, RAP1A, RAP1B, RAP2A, RAP2B, RAP2C, RAPGEFL1, RASAL2,
RASAL3, RASD1, RASD2, RASGRP1, RASGRP3, RASL10A, RASL10B, RASL11A, RASL11B, RASL12, RBM12, RCC2, RCVRN, RDX, REL, RELA, RELB, REM1, REM2, RERG, RERGL, RGS1, RGS13, RGS4, RGS9BP,
RHBDL3, RHEB, RHEBL1, RHOA, RHOB, RHOBTB1, RHOBTB2, RHOBTB3, RHOC, RHOD, RHOF, RHOG, RHOH, RHOJ, RHOQ, RHOT1, RHOT2, RHOU, RHOV, RICTOR, RIPK1, RIPK2, RIPK4, RIT1, RIT2,
RNASEL, RND1, RND2, RND3, RNF152, RNF215, RNLS, ROBO3, ROCK1, RPL36, RPLP0, RPN1, RPN2, RPS14, RPS5, RPS6, RPS6KB1, RPS6KB2, RPTOR, RRAD, RRAS, RRAS2, RTF1, RUNX1, S1PR4,
SARM1, SCEL, SCGB3A1, SCGN, SCRIB, SEC13, SEC61A1, SEC61A2, SEL1L, SEL1L2, SEL1L3, SELL, SERPINE1, SETD2, SF3B1, SFMBT1, SFMBT2, SFN, SGK1, SGK2, SGK3, SH2B3, SH2D1A, SH3PXD2A, SH3PXD2B,
SHANK1, SHANK2, SIN3A, SIRAL2, SIRPG, SKAP1, SKAP2, SLAMF1, SLC14A1, SLC16A12, SLC1A4, SLC1A5, SLC2A4, SLC30A8, SLC33A2, SLC38A2, SLC38A3, SLC38A4, SLC38A6, SLK, SMARCA2, SMARCA4, SMCHD1, SMG1, SNRK,
SNRPD3, SNX13, SNX25, SOCS1, SOCS5, SOD2, SOS1, SOS2, SOX13, SP3, SPATA13, SPATA21, SPRED2, SQSTM1, SRC, SSH1, SSH2, SSH3, SSTR3, ST6GALNAC3, STAT1, STAT2, STAT3, STAT4, STAT5A,
STAT5B, STAT6, STIM1, STK11, STK31, STK39, STK40, STT3A, STT3B, STXBP1, STXBP2, STYX, STYXL1, STYXL2, SUPT16H, SVIL, SYK, SYNGAP1, SYNPO2, SYNPO2L, SYNRG, TAB1, TAB2, TAB3, TACR1,
TACR3, TAGAP, TAL1, TBX21, TBXA2R, TCF7, TECTA, TEKT1, TES, TESC, TF, TGFB1I1, TGFBR2, THEMIS, THY1, TIAM1, TIAM2, TIMM17A, TIMM17B, TIMMDC1, TIRAP, TLR1, TLR2, TLR3, TLR4,
TLR7, TLR8, TLR9, TMCC1, TMCC2, TNF, TNFAIP2, TNFAIP3, TNFRSF10A, TNFRSF10B, TNFRSF13C, TNFRSF14, TNFRSF17, TNFRSF1A, TNFRSF25, TNFRSF4, TNFSF4, TNIP1, TNKS, TNKS2, TNNC1, TNNC2, TOP2A, TOP2B, TOP3A,
TOP3B, TP53, TP53BP1, TP53RK, TPST2, TPT1, TRAF1, TRAF3, TRAF5, TRAF6, TRAF7, TRAP1, TRAT1, TRIB1, TRIB2, TRIB3, TRIM23, TRIM54, TRIM63, TRIP6, TRPA1, TRPC6, TRPV4, TRRAP, TSC2,
TSLP, TSPAN8, TSSK1B, TSSK2, TSSK3, TSSK4, TSSK6, TTBK2, TUBAL3, TUSC3, TXK, TXN, UBASH3A, UBB, UBBP4, UBC, UBE2G2, UBE2N, UBE2V1, UBLCP1, UCN3, USP10, USP32, VASH2, VAV1,
VAV3, VCP, VEGFA, VILL, VIM, VIT, VPS45, VPS51, VRK1, VRK2, VRK3, VSNL1, VWCE, VWF, WAS, WDFY4, WDR31, WEE1, WEE2, WIPF1, WSCD1, WSCD2, WTIP, XAF1, XPO1,
XPO5, YWHAB, YWHAE, YWHAG, YWHAH, YWHAQ, YWHAZ, ZAN, ZAP70, ZBTB5, ZKSCAN4, ZMYND8, ZNF132, ZNF185, ZNF24, ZNF337, ZNF726, ZNF727, ZNF99, ZSCAN26, ZSCAN9, ZYX
